# meiotic DNA repair synthesis

Organism: Xenopus laevis
Source: Gene Ontology annotations
Aspect: biological process
Evidence codes: IEA electronic annotation

During meiosis, the synthesis of DNA proceeding from the broken 3' single-strand DNA end that uses the homologous intact duplex as the template.

Genes annotated directly (1):
- spata22.L (spermatogenesis associated 22 L homeolog): acts upstream of or within, IEA

Identifier: GO:0000711
Parent terms: is a DNA synthesis involved in DNA repair; is a meiosis I cell cycle process
